# SP1 (Sp1 transcription factor) (part 3 of 9)

Organism: Homo sapiens
Source: GTRD 20.06
Method: at least one ChIP-seq meta-cluster of the factor in the promoter, -1000 to +100 bp from the transcription start site

Bound genes, continued:
ENSG00000250507 FAM91A1 ATG4C ZNF439 REXO4 RNVU1-4 PLOD1 SALL2 C14orf119 SRP72P2 ST6GALNAC2 AC012506.2 ATP6V1B2 DAPP1 ACTBP14 RNF44 ENSG00000269961 MRPL32 CERCAM AL020997.2 AC064807.3 HERPUD2-AS1 GRAMD2B ACOT7 PLA2G6
ENSG00000279900 ENSG00000260281 MED22 LOC124903031 NAA35 RPL39P28 ENSG00000260081 CHRNB4 MT-TS2 CCDC88C-DT MYZAP CCNE2 NDRG2 ZNF430 RNU7-103P RABL3 PLCB4 LOC101929470 ENSG00000259285 PHACTR1 AL157888.1 DMTF1-AS1 FBXO41 ESRP1 PAPPA
FO704657.1 AC008250.1 FDXACB1 CEP97 LOC101928087 ENSG00000279093 BPIFB2 SUSD2 SPRING1 AC084125.1 ENSG00000267446 LOC101927495 VCL AC147651.3 PARD6A MYRF TRIP13 ITGB1 RASSF2 PPP1R21 MARCHF6 AC008429.3 HGFAC ENSG00000269307 SEC24C
ENSG00000253669 ENSG00000260498 FUT2 GUSB ENSG00000277496 AC012456.2 CC2D2A ENSG00000279859 RNASEH1-DT TOMM20P2 ENSG00000270299 MIR337 ENSG00000174977 PPARA MIR3132 ENSG00000270412 MYL12-AS1 CYRIB AC108449.3 OSM CD300A BX322557.1 AC025280.2 FDFT1 ACVR1B
ATRX PIR AL139246.1 ITGA1 ENSG00000280400 ENSG00000266648 LOC105370103 NEURL1-AS1 TKFC ENSG00000267629 DHRS3 CDC40 NKX6-2 FAM124A CFAP91 NOCT ZNF800 ATP13A3 COL6A2 ENSG00000267322 TRMT2A FNTB AC002056.2 MIR596 STEAP2-AS1
ENSG00000256028 NOL6 KRT24 RNU6-41P PUS7 PENK-AS1 PTPRU BOK ZMAT2 AP001063.1 ENSG00000224897 CPOX ENSG00000246334 ZNF304 MYBL2 ENSG00000280675 KRT18 GGT5 AL139081.1 MIR4739 AL606970.1 ENSG00000215409 ENSG00000273621 ZSCAN22 GLI1
ENSG00000259275 ENSG00000251317 ANXA11 ENSG00000283219 PTK2B SRSF3 OVOL2 PLXNB3 TADA1 LOC124901582 SNRNP25 C1orf167-AS1 ENSG00000224677 MIR4634 ENSG00000264772 ENSG00000228522 AL021707.6 GIPR PIP4P2 ENSG00000226580 ENSG00000267778 MIR34B TRPC6P7 DDX42 SENP5
MBD6 LRRC56 ENSG00000231369 LRRC14B MIR4653 APOA4 HMGN3-AS1 SLC22A11 NAALADL1 TRIM32 TRAJ12 EMBP1 TMEM238 CNPY3 NATD1 TCF12 MOSMO MPHOSPH8 CES4A CIZ1 ZNF408 AC134312.6 YKT6 LINC00904 TMEM200A
LZTFL1 ENSG00000259467 FAAP24 MMADHC-DT ENSG00000175170 COG4 SOCS7 SRA1 ENSG00000224616 ENSG00000279930 FZD1 KNTC1 ENSG00000248050 CLIP4 LINC00567 LOC284788 AP000477.2 NDUFA10 AL023693.1 H2BC26 UBE2F-SCLY PDE1B ENSG00000275942 ENSG00000230138 SLC51B
ENSG00000237004 ENSG00000256704 TUBGCP3 GPR107 ACOXL ADCY8 TJAP1 ATP6V1E1 AC007923.4 LOC392787 RNU2-4P AC027801.1 RNU4-18P ADCK5 CORIN VASH1 AC016738.1 ENSG00000227710 RNF213-AS1 SULT1C2 TMEM35B NOS2 ENSG00000255239 SPHK1 TRPC6
PPM1D AC245060.2 AC007448.3 KLK11 CSNK1E ADGRE2 MIR7-3 LINC01168 GOT2 SRSF11 PDLIM5 ENSG00000235181 GSDME ENSG00000259235 ATP6V0E1 ASCC2 ENSG00000235674 ENSG00000242960 TMEM139 ROGDI UQCC4 SLC41A3-AS1 HBP1 MEIKIN ARRB2
OSTF1 ENSG00000275503 LINC01315 ENKUR PANX1 ENSG00000258870 USP7P1 ENSG00000214264 ZNF84-DT MIR584 MYEF2 RLIG1 STK31 ENSG00000283201 MMP10 KRTAP5-11 HIPK1-AS1 ASIC1 CASQ2 SHOC1 AC087289.5 LOC100422188 HLA-L COX7B AL645924.1
MAP3K10 LGALS2 RAB21 INSRR GTF2H2C SMAD1 FZD2 VEZF1 NDUFA6-DT EPS15L1 YBX1P7 AC040914.1 AGMAT SNAP29 SMIM7 C9orf43 RPL7AP26 AC090286.1 DCAF11 TRCG1P MDM4 MFN2 RANBP17 AC119403.1 HYMAI
KCNAB1 SRRT AC003986.2 CFLAR PIK3CD-AS1 LNC-LBCS MAOA COX14 ENSG00000226507 CPEB2 WASH6P CLPS AL160313.1 SENP1 ABCA17P FLNA COPB2 ANG ENSG00000240219 SYCP1 COL19A1 MIR5189 LEP SNHG4 LOC100128093
LINC02476 KRTDAP SYNPO2L-AS1 RPS8 AANAT CELA3A TIPARP AP1G2 ENSG00000227747 ENSG00000225938 AC093726.1 GABPB2 ENSG00000256377 SLC35B1 ING3 SAP30BP MUC1 LOC100131496 SLC22A31 NEO1 ENSG00000269680 ACTA2 SNHG26 FAM47E-STBD1 ENAH
AL513327.1 SAMD8 KAZALD1-DT CXCL13 RNF103 KBTBD11-OT1 AL138885.2 PRKCD LSR TMEM248 SYNGR2 NTMT2 RASGRF2 MIR550B1 DRC2 SBF2-AS1 CACNG7 AC120498.2 TRMT61A ENSG00000257582 AC005703.1 HAND2 MOB4 PPIH LINC01126
RBM26 TMEM39A PRPF38B CCDC188 SNRPE C5orf52 HSD17B10 LINC01278 AC007686.3 HAVCR1 LMO4 PGM5P2 DNAAF4 ENSG00000259577 ENSG00000229666 MTPN NOTCH3 ENSG00000258785 PPP1R10 GRPR GTF2F1 HNRNPA1 AC011473.1 CKAP4 PPHLN1
TPM3 BCS1L RNU6-826P PRICKLE4 AXIN1 MAB21L2 MYO15B ENSG00000279758 AC012409.1 LINC00682 ENSG00000213438 HEY2-AS1 PKNOX1 ENSG00000270257 PPM1L ENSG00000226641 LAMB3 RN7SL614P ENSG00000248807 DHX33 CYP26C1 DBNL CCDC144NL RN7SL435P BMAL2
AP001025.1 P4HA1 FXNP2 UBA7 MAGEH1 SLC25A39P2 PSMC3 ENSG00000255585 GET4 MIR4513 PIGT DACH1 ZNF185 ENSG00000251131 DDX60L ZNF382 ZBTB24 NDUFB2 AL138895.1 SLC38A2-AS1 ERAP1 CISD1 ENSG00000243974 ENSG00000283479 ENSG00000226558
ENSG00000279549 MIDEAS BCYRN1 RELCH ANKRD63 MIR4525 CLCF1 RNF144A AC104365.2 OTOS ENOSF1 DKC1 SNHG29 AC010624.2 H2AC25 OVOL3 TSFM ENSG00000257129 CS ENSG00000254621 PRKRA CYS1 TPRG1 ENSG00000257520 ENSG00000258752
UPB1 F3 LOC124900527 MIR657 CPLX2 JAK3 KANK4 TRGV1 ENSG00000272195 YIPF1 CENATAC Z98884.1 ENSG00000233918 XKR9 SLC6A8 LYL1 TMEM79 PPP6R3 AC016773.1 ERICH4 MEP1B LOC107985020 CADPS MT-TP LINC02052
RICTOR ENSG00000280968 ANKRD36B CCDC80 SYNC SSBP3P5 PDPR2P PCDHA12 TRD-AS1 LCAT ENSG00000227615 SLC5A4-AS1 CFAP20 LOC107986208 RHCE LOC105372558 ENSG00000256984 RAI2 AP001157.1 DDAH2 UGT3A1 ENSG00000234663 ENSG00000263963 RPL21P42 SEC1P
AL513165.1 SPATC1 FAM30A MMP15 OIP5-AS1 XAF1 ABCD1P2 MIR96 AL355112.1 ZNF627 UBA6-DT RNA5SP77 AC090772.1 ANKMY1 FMC1 ENSG00000198788 ENSG00000267506 ENSG00000270710 UBTD2 ARHGAP44 NFIB PLXNA1 DNTTIP1 CEP76 ALDH1B1
OTULIN PRM3 STAM-DT MIMT1 CBL LAIR2 NFIB-AS1 ZNF8 LOXL3 AC090409.1 COMMD5 ENSG00000249798 VIL1 ENSG00000238755 AC130456.1 PCK2 IGSF22 MCPH1 ENSG00000267609 XTBD1 FBXO47 ADORA2A CD101 HAS2 FIGNL2-DT
GRHL3 FP565171.1 LRRC7 TSPAN8 FZD4 FREM2 LRRC63 ENSG00000225039 ENSG00000248796 CLEC4C UBE2L3 LOC124904546 SMNDC1 ENSG00000234174 AC093725.2 LRRC8E AC002064.2 PCBD1 DNA2 ENSG00000234569 SUCLA2 SMIM2-AS1 ENSG00000223897 FNDC1-AS1 HAS1
MIR6871 SH2D3C ARHGAP33 PTPMT1 ARHGAP8 TEX15 CCN3 LINC01194 ZNF454 SEC24A ANKRD31 ENSG00000276528 NXPH3 ZNF140 SPOCK2 CRK TRPV3 FBLIM1 RASSF8-AS1 AC012513.1 OGG1 AC105429.1 BOLA2B AC004233.2 SLC13A3
AL139035.1 SEC24D LBH EXTL3 FCGR2A LINGO1-AS2 ASAP2 MMS19 KIF26B-AS1 CENPK ENSG00000241621 WDR3 FAM86GP ARRDC3 RPL9P28 DDIT3 KLF8 AC044839.2 CACNB1 GPNMB KCTD12 TTC23L-AS1 MAML2 GPT ENSG00000272523
RPSA TMSB10 PXMP2 ENSG00000253410 ENSG00000270149 CDC42SE1 DAZAP1 CFAP410 RPS18P12 TMEM151B IDI1 ST3GAL4 AC119427.1 FBXL22 TUBB4A UGGT1 P2RX6 PTDSS2 SLC7A2 ENSG00000250362 EMC8 LOC100419046 MIR3138 ENSG00000223546 SERPING1
NPC2 GTPBP6 GHSR F13A1 RTEL1P1 TTC9 EMC7 TRPS1 AC018680.1 BIVM MAGEL2 MIR6803 ELK1P1 RIOK3 TPK1 SRPK2P1 HP ENSG00000256963 TMEM220 ENSG00000256196 LOC105374796 ENSG00000232208 FSTL3 PPP1R3C ENSG00000253288
CAPZA1 ENSG00000271163 NCDN SSX2IP AC027290.1 AC008264.2 NPY ENSG00000279611 STK25 PRDM4 ISCA2 CEP41 B3GALT6 AC068790.6 LRP5 SMIM14-DT RPH3A LUARIS BLOC1S2 ENSG00000267662 MTF2 MYO1E AC026803.2 LOC100507053 LPO
CCL27 ENSG00000228685 RN7SL621P RNU5B-1 POP5 DAG1 ZPBP2 ENSG00000254610 ABCB1 PLAA ENSG00000280417 HBM RAB5B RFX4 MIR22HG ISL1-DT KIF2A AC105393.1 RPS4XP16 GPR158-AS1 AC124276.1 UQCRFS1-DT ENSG00000255513 NDUFA12 SLCO6A1
RBL2 RC3H1-DT MBOAT2 ENSG00000258620 AC009065.1 CIMAP1B SNORA59A NDRG3 ADPRM ENSG00000281566 C1orf52 LOC124904631 CT62 ENSG00000233203 MED4 SNORD25 MORN2 TMEM201 NBR1 ENSG00000237637 ENSG00000253702 ARHGAP9 MTFR1L RPS10 ENSG00000223476
NUTM2A-AS1 AMOTL1 ZCCHC4 KCNIP1-AS1 ENSG00000238166 FMR1-AS1 INAVA RNASE7 IGLV1-40 C10orf55 ARHGEF17-AS1 UBE2L5 CTF2P GINS1 SECISBP2L RNA5S11 GPX4 AL109811.1 ZNF542P ENSG00000236355 TOX WDSUB1 ENSG00000233509 ENSG00000267360 SLC25A30
TEX12 GRP ENSG00000259670 ENSG00000255518 NUP58 MIR5685 EIF1AX TCEANC CCND3P1 RELB BEX4 LMTK2 NDUFAF3 CACNA2D4 ENSG00000196741 ENSG00000217159 RNF183 GBX2 ENSG00000158747 SCG3 LINC03235 ADAMTS19 AC073655.2 GPR135 CALM2
ARL6IP4 ZWINT GEMIN4 AL121845.4 AC010719.1 ENSG00000272933 ENSG00000244300 PRRC2C ENSG00000235549 FADS6 ATP2A3 FOXJ3 TFAP4 ENSG00000227543 RPS3AP18 ENSG00000259709 KCND3-AS1 ENSG00000225446 ENSG00000258957 ZER1 AKR1B1 LOC124902439 MAG TNRC6C INKA2-AS1
ZNF496 TMEM141 AK7 EP300 AC006026.3 SLC9B2 HIPK4 SMIM13 DCTN6 SULT6B1 VEZT FARSA ENSG00000265060 NGLY1 CENPH MALRD1 ENSG00000265342 PPP4R2 AC099398.1 AC243547.2 LINC01757 MAN2B1 SERPINB7 LARP4B GRM7
ATP6V1G2-DDX39B AC010273.3 SLC25A15 NPRL3 RPL7AP77 GRIK4 GPR180 H1-2 AC015660.3 SNAI1 SLC26A4 TKTL1 IGLV6-57 PON1 ENSG00000269546 ARL5B AC009088.3 TLCD1 RASGRP4 AC114489.1 DUX4L17 ZFAS1 MAGOH PMM1 SP5
TSPAN19 SF1 SFI1 TUBB8P4 TIMMDC1 TMEM151A ENSG00000280367 DTX2 ARSF AFG2B SEPTIN10 NEK2 TERF2 ZNF581 ENSG00000234261 ENSG00000260900 DDX19B EML3 BTN3A1 AR IFNL4P1 RNASEH2B GOLM2 TROAP ENSG00000261717
LOC105369595 HAVCR2 ENSG00000224172 PKD2 CHMP7 LOC102723305 CHCHD1 JAG1 MRPL23 ZNRD2 WDR6 HPN-AS1 ATAT1 GPM6B CABP4 RNF14P3 DNAAF1 CDNF ENSG00000235790 TRIM44 MRPL13 AP002478.2 ZEB1-AS1 CBLN1 SLC25A18
ENSG00000280412 ENSG00000227775 LINC01409 H4C2 EVC DSCR10 PIK3AP1 HLF TMEM208 GOLGA1 LNCOC1 ENSG00000224988 ENSG00000278998 LOC100130612 ENSG00000234535 ENSG00000250850 ENSG00000264860 MRPS31P5 ENSG00000224110 STAMBP MYO10 ADAMTS9 ENSG00000273299 DNMT1 PLPPR5-AS1
RAB2A CTNNA1 ZNF865 HOXA1 AC099066.1 CHSY3 ADGRV1 PPP1R15A MTCH1 DLEC1 PAN3 RIPOR2 MT-TE RNU1-132P ENSG00000244086 TRAF3 MIR4323 IL15 WARS1P1 AL033504.1 TCIRG1 PDZD2 MAST2 GNAQ PCGF5
ENSG00000256825 FBXL19 QRSL1 ERLN CTSL NUDT4 ENSG00000232491 ENSG00000237863 RASSF7 ENSG00000272525 ZBTB22 LINC01082 GPR4 SULT2B1 HSD3B7 HGH1 AKNAD1 MIR4726 MIR4999 PRKD2 ENSG00000280252 RNU6-1165P VPS26B MIR574 ENSG00000279711
FAT4 MOSPD1 RIDA EFTUD2 NAGA ENSG00000279393 C12orf42 BLOC1S5 AL358933.1 ENSG00000256725 PTMAP5 H2BC5 LTAP1 RETSAT H2AC7 AC005785.1 RNU6-805P HMGB2 ENSG00000262831 MIR676 RARRES2P9 PPP1R14B-AS1 CLSTN1 ENSG00000262651 DHX32
ATM C2orf42 ENSG00000234678 AMDHD1 AC074029.3 ENSG00000267383 MND1 RASSF1 RMND5B HNF1A MT-TD CDX1 RNU5F-1 ENSG00000227742 MIR4672 MED13L MRNIP-DT FOXD2-AS1 FALEC HOXC12 F11R PARP11 PFAS TEAD2 RUMY1
OXNAD1 AC105137.2 MFSD6L GJB2 ENSG00000283396 SLC26A5 GRIA3 C19orf53 ENSG00000250330 KLK13 CD28 MIR1915 BX640514.1 ENSG00000235420 PDZK1 RPS6P23 LOC105369329 AC005972.3 CRYGC CD300LG BX072579.1 ENSG00000237008 CFAP418 ZNF792 ENSG00000152926
UNC93B1 LY86-AS1 MSI2 ENSG00000254114 GXYLT1P5 LOC124900339 TREM2 PDE4A TCL1A MIR5589 GPD1 MSN API5 OLMALINC DUSP4 FHOD3 TJP2 LOC105375903 TAGLN MAPK14 COPS6 LARP1 RFX7 ADCY10 KIF2C
LINC03036 CHP2 TMEM161A HSPH1 SLC12A1 CCDC71L ENSG00000213061 AURKBP1 LINC02408 ZNF335 CA10 NRIP3 KCNK15 MNX1-AS2 ENSG00000259084 BMP4 ENSG00000236908 ERMARD FAM3A LINC00910 TCOF1 CYB5D1 DNAJB1 DYRK1A LINC02226
APP Z97205.2 ZBTB46 ENSG00000255949 ENSG00000258743 POLB RALGPS2 DESI2 ENSG00000260338 WT1-AS PRPSAP1 TRIM3 RPL31 LINC02891 CDIPTOSP ENSG00000188086 CLPSL2 AC005229.4 SYNGR1 PCNP CCN1 ALPK1 MIR181C ATOH1 ENSG00000213673
GLRX3 RPL21P24 ATP11A-AS1 ATP5MK GDPD5 UBXN7 LDHBP1 TTC7B RNU6-987P NDUFA6 ENSG00000235689 CYP2U1-AS1 SLC5A2 ENSG00000249085 BLCAP HDAC9 FASTKD4 SH3BP4 CHRNA5 ANKRD12 LINC02371 ENSG00000280229 AC013356.3 ENSG00000237380 RHOC
PSMD11 ODC1 MNDA CYP11B1 FHL3 GTF2E2 C15orf61 ZNF341-AS1 GPR6 GLI2 ELN LMBR1 RBMX2 SNCAIP VAMP2 ITGA2B DISP2 DAXX CYC1 FADS1 TUBB1 NEK10 PPP1CA ALDOB KATNAL2
FAM133B PAFAH1B3 ENSG00000280453 TMEM63C NINJ2-AS1 POLR2B ENSG00000278797 LINC02898 LINC02148 MACROH2A1 ALKBH8 PHF8 SEMA4G LOC105375610 MZF1 FAM174A-DT TLE6 LINC01224 VSTM4 SLC9A7 LAMTOR3 FAM229B ZNF614 RAMP2 ASF1B
CRYBA2 ZNF813 CNNM2 SCO2 XYLT1 GTF3C4 AL354707.1 PGM1 FHDC1 SOS1 VAMP1 AC105105.1 PSMC5 TINF2 CDC45 SLC12A9 AC099521.1 ENSG00000272710 ADCY3 MIR483 BAIAP2L2 RTN4R SNORD62B AQP5-AS1 ENSG00000275395
ZC4H2 NKX6-1 SPPL3 IKBKE CR382287.2 DCUN1D1 TSEN54 AL596244.1 KATNB1 CRYGD CHRDL2 ENSG00000219294 CYP3A5 ASRGL1 ASXL2 LOC100422497 TMED4 NCBP2L AGTPBP1 HLA-DMB TSHZ3 ENSG00000255400 ENSG00000256007 ENSG00000223986 PANO1
PARP12 SH2D3A ZNF488 AC133919.2 IPMK ENSG00000224629 COBL EPHB4 ADCY5 GUF1 MMEL1-AS1 CAPS FHIP2A CFAP69 TRG-AS1 ENSG00000279937 TRPT1 IPO4 CALML3 TWIST2 NR0B2 ENSG00000234685 MIA2-AS1 ENSG00000244513 LOC100506235
MYOZ3 H3C9P SNAI3-AS1 PSMA8 EXD2 PIN4 TPP2 BCO1 ANKRD1 NUDT9 R3HDM1 BRMS1L ENSG00000219928 LOC105379030 SSU72-AS1 ENSG00000236107 SPRED3 TTLL5 GBA1LP ENSG00000258636 PPP1R18 SNHG7 ZNF212 ENSG00000228262 SMIM23
SPDL1 AC005256.1 DEPP1 SEC23IP TRMT5 AL357033.1 PANK3 MIOS DDAH1 HLA-DPA1 SLC29A4P2 LRRC70 MIR6821 MYL6B-AS1 ENSG00000258011 SELPLG AC004080.4 PITX1 WASHC2FP OXA1L-DT RPS21 C1orf53 AL161747.2 PIK3R3 GUCY1A2
AC092068.1 C1orf210 ENSG00000236567 POLR1E MIR449C LOC105370802 EDC3 ENSG00000278330 GALM VPS45 PCK1 GNB1 CTBS LOC101929073 PPME1 ENSG00000224411 ENSG00000257360 PRKCG AL023803.3 PRAME ZFAND2A-DT SMYD3-AS1 RAB11FIP1 MEIOC BOD1
ARFRP1 PYY2 SGCE DTL AC007563.2 SBNO1-AS1 PRKAR2A AC110285.4 IFIT1 POLR2J3-UPK3BL2 ACOT11 ENSG00000276116 AC006157.1 INPP4A AC012574.1 CDK19 LINC01043 SH3GL3 ENSG00000279446 ENSG00000202512 SLC47A2 AC007403.1 ZNF585A ABHD16B ATG9B
KRT18P55 ENSG00000280283 TAF5LP1 LAMA4 LOC100420800 AC108472.1 AC006213.2 FOXG1 ENSG00000267303 ENSG00000274356 MIR4522 COX7A1 IRX6 DNAJC22 ENSG00000257476 PDE4DIP RINL ENSG00000276675 MIR4503 LOC124900329 NME1-NME2 ENSG00000277994 LRRC71 PRKAA1 UNC5B
ARF5 LOC105370941 WDR59 WNT3 IL17C PHACTR4 CAP2 TUFT1 HMGB3 INTS15 ENSG00000277108 AC008738.2 ZSCAN23 UCP2 KIF13B PDGFRB SCAND3 DANT2 LINC01015 ENSG00000249679 ZNF607 TBC1D25 NANOS3 ENSG00000253798 BCOR
TEX19 DBI RGS2 NXPH4 ARC LINC00506 TTC12-DT TRBJ2-3 ENSG00000269139 ENSG00000224647 ENSG00000272446 ENSG00000234770 NSL1 DUSP16 LY6K ENSG00000274259 AL672277.1 EGLN2 POLR3A ENSG00000111671 AC003688.2 TXN2 MEX3C LRRC37A5P MMS22L
PPP2R2A ZMIZ1-AS1 ZSCAN30 WWP1 HDAC4-AS1 POPDC1-AS1 ZNF346 ENSG00000234928 ENSG00000279507 MAZ ATP5MF PGGHG LINC02444 ENSG00000267166 AC006435.1 AC011518.1 AIG1 TANK ZNF23 IGLV1-47 SLC39A2 SEPTIN4-AS1 ELP3 THAP9-AS1 PEX1
LINC01558 MRM3 VSIG10L LINC02691 HAPLN1 OSBPL10 RTTN CTNNBL1 RPL18 DENND3-AS1 H2BC15 H2BC12 SACK1F AC009166.1 ENSG00000231102 POLR2G C10orf105 DCXR CDKN2B-AS1 SLC18A2 ENSG00000240006 SLC45A2 GMFG ENSG00000237021 DYNC1I2
KDM5A ENSG00000267268 PDYN-AS1 ZFP36L1 CFAP52 VGLL4 FLOT2 LBX2 MSH4 ZNF845 CLINT1 MLST8 LOC646548 LARP1B MIR885 GAPVD1 CRACR2B PPA1 RNF144B RPL7P44 SMG8 TYMP COPS8 CRYBB2 TAGLN2
RNF220 AACSP1 ENSG00000257953 MS4A7 SPAG1 LRP1B GTSF1 LBP TYK2 ENSG00000177822 ENSG00000266997 ENSG00000237054 AC015909.3 GOLGA7B-DT LOC124900423 SPCS3 TMEM263 ENSG00000237831 ENSG00000254363 ENSG00000279140 ETV6 ENSG00000261242 PGPEP1L MT1A NMB
ENSG00000179141 SIDT1 ESRRA CASTOR3P AP005264.3 CCDC185 CLNS1A ZRANB2-DT AC018521.3 C1orf122 HLA-DPB1 ENSG00000267280 DHX15 SRP72 COP1 ARL17A NIPAL1 ATP11C AC026458.2 AC005856.1 PPP2R2C SNRK AC002128.1 ARHGAP27 ENSG00000276805
MIR3659HG PJVK SDHAP4 ENSG00000283686 DEXI PSORS1C1 ENSG00000214289 DHFR ENSG00000269019 AC026785.3 ENSG00000223831 UQCC6 ITPRIPL1 ERAL1 VN2R10P ACE GNL2 RNA5SP180 FAM53B C4orf46 CNEP1R1 ENSG00000244009 DIS3L ALX3 TXNL4B
ENSG00000256968 WIZ SLC36A4 KLHL13 FBXW4P1 AL450468.2 MIR210HG HBG2 GALNT18-AS1 ENSG00000258569 RN7SL363P PAQR3 PFDN1 LINGO1 MIR3127 BZW1 CRYGN SYNCRIP OSTCP1 ENSG00000261804 HCFC1 SNX3 NDST3 BICRAL RPL31P50
TUBGCP2 PRSS51 MIPEPP3 ENSG00000277599 MT-TL2 RPS27 AC005609.5 AL034428.1 ZNF317 SHH NBPF12 LINC01467 SLC10A3 ENSG00000233639 POU3F4 LINC02251 TAFA5 CDK18 TRIM59-IFT80 SMIM45 THAP8 RCE1 AL157871.6 FKBP6 ZNF710
ARNT2-DT POLR1A PAM16 CAST ENSG00000258658 MIR34C MIR145 POTEA TSPYL5 TMCO6 ENSG00000265257 RHBDD3 AC062015.1 TIMP3 AVPI1 EPS8L1 ZNF136 ENSG00000258457 PDHX AL139246.4 STX18 ENSG00000282682 CPN2 MDP1 SPOCD1
PES1 CTXND1 SLC35H1 FAM167B ENSG00000233170 CALM3 LOC100505985 FAM169A AC013480.1 PDK4 HSBP1 ZSCAN20 RNU6-354P TCEANC2 PSG4 AC005746.2 ARHGAP31-AS1 C9orf57 CCT7 AC022098.4 MIR6083 ENSG00000280152 ENSG00000231584 SUGP2 SGTA
AC100835.1 GALP EXT1 TBL3 ZNF552 PCBP1-AS1 ITIH1 ENSG00000279294 ENSG00000238018 SLC24A1 AC093677.2 RAVER1 SCX PCOLCE ENSG00000275646 ANO9 TMEM102 AC116456.1 ENSG00000215838 PKDCC ERF PASK OTULIN-DT ENSG00000279757 MBTPS1
THBS3 GOLGA7 LOC107984399 AL662889.1 KCNJ12 TMEM87B LINC02882 ZBTB14 ENSG00000228393 TMEM18-DT ENSG00000266302 PCOLCE-AS1 SLC2A9 PLAC9P1 OR10AH1P OCIAD2 CFAP184 IQSEC3P3 TMEM134 ENSG00000253477 CCDC106 AC009093.4 RPL38 ENSG00000227540 SORL1
AL022328.3 AC133540.1 ENSG00000279817 ENSG00000254348 VAMP3 LINC01012 AC079949.1 LINC02868 AC004825.2 ENSG00000259231 ZAR1 CYP2A6 PPDPF ENSG00000235354 LINC01013 TP53TG1 CCRL2 LINC02550 AC091271.1 NBN WDR75 SELENOT ENSG00000233806 NUP37 CFAP97D1
NUP98 ZNF195 ADAD2-AS1 ULBP3 NHERF2 ENSG00000157306 CYCS GAST ING2-DT ENSG00000237298 SCLT1 RAC1 LINC01639 TAS1R1 EDIL3-DT RNA5SP175 RN7SL266P KCTD21 ENSG00000271547 MAP3K8 MILIP FASTK ENSG00000255088 COL5A2 PTPRZ1
TBC1D8-AS1 ARFGEF2 IL18BP LOC101927609 NTRK2 LPGAT1-AS1 GABRE EIF3G FPGS ENSG00000275161 SPSB3 QTRT2 ZNF765 CMPK2 E4F1 ENSG00000248999 ENSG00000214077 SEMA5B GLO1 SCLY SLC38A5 ADGRE5 ENSG00000255166 AL022313.2 ENSG00000253428
ADAMTS4 LRBA TRIM34 ENSG00000273345 DEGS2 IGLON5 HOXB2 RNU6-390P STIM2-AS1 PDLIM7 ENSG00000257303 GTSE1 UBE2K AC020558.1 MIR4270 RN7SL121P C1QTNF4 PEX19 LSP1P4 AC018521.4 MIR4754 RPS9 RNASE2 MIER1 DNAL4
PUDP CCDC28B ZNF713 RINT1 ENSG00000270332 CLDN5 LOC105371279 ENSG00000259132 NET1 KRTCAP2 GPC4 NMT2 SCP2 AL360270.3 NIPA1 APOLD1 ZNF599 ZNF92 ENSG00000273721 AC127496.4 ENSG00000251298 MTIF3 MED27 ENSG00000228801 LLGL2
MT1B MARK3 FAM181A-AS1 CEPT1 ENSG00000235101 RPS2P48 ZFP69 ADRA2C SNORA31B RP9P ENSG00000267699 TXNL4A MIR7-3HG QRFP ZNF321P PIGO-AS1 AIM2 EPS8L2 PSMD1 C6orf118 RPL7AP60 TMEM14A COL11A1 ENSG00000254973 IPO11
GMPS TAP2 AL592071.1 CFAP126 SERHL ENSG00000255916 RNF222 CCL25 CRAMP1 AC091729.2 ENSG00000276105 GAR1 NKX2-2 RAP2C-AS1 MAP1A ENSG00000151611 LINC00273 CCL3 RN7SKP80 PDE2A-AS1 NCR3LG1 RBM42 SFRP4 ENSG00000279641 NGFR-AS1
LINC00536 IGLV1-51 CENPS MIR548J ECSIT NRG1 WSCD2 UMODL1 TRIM41 APOBEC3F ATP5PDP1 CCDC18 SLC2A8 LINC02899 COXFA4L3 ENSG00000229407 AC006299.1 SHISA8 VRK1 RN7SL592P PEG10 C1GALT1C1L ENSG00000233858 EFNA3 ENSG00000251151
MLLT6 SLC25A34 MIR6720 ENSG00000267648 OIP5 ENSG00000260519 MGAT2 PSMG3-AS1 PALS2 ARHGEF16 LRRD1 DEDD WDR70P1 PRSS23 STK11IP TGM1 PTPN1 ENSG00000272459 PLBD2 WDR24 ENSG00000271418 SLC36A2 MAST1 HOXD8 RDUR
SMG1P7 CCDC198 CPLANE2 MFSD8 HILPDA BAG2 ENSG00000225442 TMEM230 ZMYM2 SLF2 UTP15 CTXN2 SLC25A1P5 RNU6-369P SLC27A4 AVPR1A ZMYM4 MORN4 LINC02243 MORC2 MGST2 AC008494.3 PFN1 MIR3143 MALT1
ENSG00000270069 SMCR8 DNAI2 AL050343.2 ARPC3 RABAC1 HOXB-AS4 AC092279.1 LOC791091 ARRDC1 LOC101928499 MIR6777 ENSG00000279753 AC013726.1 POP4 THUMPD3 RASGRP1 KBTBD12 RHPN1 CEP72 SNORA77B KCNK6 CARMIL2P1 SACK1G DAZL
MINDY4 ADRM1 RBBP9 CYP2AB1P CALCOCO1 AC091564.6 BTAF1 CEP170 AL121578.3 CACYBPP3 AC010761.3 GMDS-DT MIR298 ENSG00000232600 MYMK CD163 CACUL1 AC120498.6 RPL32P23 HRAS MAPK12 SYT7 ENSG00000272135 SLC1A7 P3H3
INF2 SLC12A3 MIR6772 MIR148A ABCC6 CRBN PHIP RNASE1 RPL32P18 AL355974.1 SLC9D1 ENSG00000257674 AC138028.6 NPTX1 TFDP2 TMEM165 NHERF4 NAPG MTERF4 ENSG00000232736 APOL6 LINC02328 PDLIM1 AC068831.6 RPS10-NUDT3
ENSG00000234379 RNU1-125P ENSG00000270177 ENSG00000271849 ZIM2 ATAD3B PNLIPRP2 VPS33B CTNNAL1 GPAM FGG TMEM277P ACR PRR19 ENSG00000248019 CSF1 ABCA15P MIR567 C1GALT1C1 AC080188.1 PPIL3 LINC00954 ENSG00000246451 TIAM1-AS1 ENSG00000227725
ENSG00000235174 NSUN7 PLEKHA4 ENSG00000231210 VSIG10 DHX57 ALDOA POLR2F-AS1 INSYN2A PRECSIT ENSG00000202360 SNORA24B ARHGEF39 GSKIP PRORP ECI2 APEH ENSG00000260404 CYP11A1 LINC02983 THPO EPRS1 NFE2L2 ENSG00000226200 MAPKAPK2
ENSG00000275130 RBMX ENSG00000220412 EMP2 LOC102723690 NKAPP1 SLC25A51P4 ETAA1 CHST3 ME3 CCL24 PDCD5 NR1D1 DNAJC24 ENSG00000276229 ENSG00000283321 ZNF767P C19orf47 GABRB3 PKN3 ALKBH3 AC114284.1 NEPRO-AS1 EPS8L3 ENSG00000279673
DRG1 ENSG00000270980 USP2 PIP4P1 SLC28A1 MIR1-1 ENSG00000259054 TMEM132A AP000911.1 FSBP AC067930.1 HOXA13 ENSG00000270301 ATG16L1 ENSG00000227413 RASA4 RNU6-545P ANKRD29 ARHGAP20 Z97653.1 LINC00957 SETBP1-DT METTL15 TDRD9 ANKRD42-DT
SRGAP2 ZNF671 ENSG00000276141 RNF25 METTL16 LMNTD2 MIR4530 ENSG00000204011 ZNF747 SCARNA16 BCKDHA IQANK1 EDEM1 ENSG00000232503 PSMD12 ENSG00000280359 MATK IGHD1-26 LINC02971 TTC9-DT SNORD23 ACKR2 ATP6V0C SYN1 ENSG00000217783
PNPLA4 AGTR1 OAS1 FCN2 EGFLAM-AS5 BPHL ENSG00000269547 ENSG00000280014 RNF4 ENSG00000281126 ENSG00000230284 ADGRE3 OR2I1 MICAL2 HOXA7 MPP4 DLX3 RAD9A CLPTM1 ZNF234 MMP17 RBM43 CHST12 ENSG00000232783 EIF4A2
SLC25A40 INPP5E UBE2D2 ZNF687-AS1 CYP27A1 NEURL2 ZEB1 CARS1 RREB1 ENSG00000274310 LARGE1 RIC3-DT S100A11 NFATC4 RNU6-992P RNU6-140P ZNF791 RNU6-645P SLC4A7 ATP6V1G2 PDK2 RBFOX2 TCF24 GSTO1 SLC12A5-AS1
TMEM217 ASPNAT RFX3 HMCN1 PLD6 LOC101926948 CPAMD8 ENSG00000229299 ZNF568 KCNK4 ENSG00000277583 RNA5SP242 TTLL6 FAM217B LRRC4 ENSG00000213016 B4GALT1-AS1 ENSG00000277941 AC009133.3 ENSG00000227671 LOC347097 RPL36A-HNRNPH2 ENSG00000267332 CYP2J2 AC000035.1
ZNF25 RNU2-63P LOC105372430 RBAK ENSG00000250247 BDNF DPYSL3 INPP5J AC068389.2 IPO13 ELOVL3 EGR4 ENSG00000227175 TRAPPC13 ENSG00000233723 MYL6B SNORA16A SYS1 ACTG1P19 CPED1 RNF122 ENSG00000242154 NEXMIF SPIRE1 AL513542.1
ENSG00000233483 RHBDD1 DDX56 MIR4521 ALG1L10P ENSG00000226945 LOC100422300 LINC01738 AC009486.1 ANKRD50 AL392172.1 PABIR3 FBXO9 CRACR2A LOC105379178 ENSG00000259774 HECTD2 KRT19P2 ENSG00000258048 G6PC3 AOC3 PIK3C3 MT-TV AC018926.2 SOFU1
SLC20A2 FECH AL158801.3 ENSG00000258325 RHBDL2 C8orf58 RN7SL472P ENSG00000261759 ENSG00000266441 QARS1 IGLVVII-41-1 SIRT1 ENSG00000258446 ENSG00000213645 TMPO LINC02722 ENSG00000275948 RNU7-188P PRKD3 CTDSPL ENSG00000258615 ENSG00000258711 SLC2A10 RANBP9 APOM
LRRC4B ATAD2 NUP210 IL17RC RAP1GDS1 PLBD1-AS1 CARMIL2 ENSG00000187481 METTL18 GMNN LINC00242 GDF2 BTBD1 ENSG00000234233 TSHZ2 RNU6-1112P DHDDS AL161729.2 LRG1 AC026740.1 ENSG00000279681 LOXL2-AS1 ENSG00000229036 HPCA SSR4
CCL16 QSER1 NT5E OFD1 EEA1 PPP1R16B SLC22A23 AHNAK2 FAM117B CAMK2D ATP8A2 AC134312.1 WNT3A ENSG00000271181 ENSG00000224078 PPP2R2B ZNF625 SYNPO2 SLC66A3 MPI AF127577.3 TUBB8P5 ENSG00000253852 QRFPR LOC105371824
ACKR5 KLKB1 RRM1 ZNF354A ENSG00000203804 ENSG00000156273 TUBG2 ENSG00000197670 ENSG00000205018 STC2 ZNF227 ENSG00000250853 ENSG00000279933 RAB8B MRPL41 INO80D LINC01266 LINC01144 BEST2 L2HGDH AL356481.3 DENND5A TM6SF1 TTC12 CTSD
WWOX IGLV1-36 TMEM175 HIKESHIP2 SOX15 USP4 MRI1 CCT6P1 GOT1 ENSG00000224407 ELF4 PALB2 H2BC18 RASGRP3 YBX1P4 CTXN1 LOC375196 PLEKHA8 UBL5 AL121987.1 NSUN4 ROBO1 DDC-AS1 TPGS1 ZNF83
SEMA3C AC068473.5 KATNBL1 ST3GAL5 ASNS MIR4277 ENSG00000246263 ANAPC13 TMEM214 LINC01347 CDC16 ANXA1 CLPTM1L SLC25A39 SLC44A4 NLRP4 CASC2 SERP1 CNTRL CDK4 SLC7A10 MSX1 PDXDC2P ENSG00000137843 RRP1
JAZF1 AC131159.1 SPRYD7 ENSG00000229204 LINC03123 ENSG00000258256 PVALB ENSG00000237888 WASHC5 AC069234.5 PYGO2 LOC105372725 AC124283.1 ENSG00000241295 LINC00885 ENSG00000235494 GAS1RR ITGA8 DLGAP4 LOC105372424 ARL14 IDS PLA2G5 KIF3B NUDT19P6
TMEM89 ENSG00000283549 ATP2B1 AP003071.3 GPALPP1 ESPL1 ZSWIM5 ANGPTL4 SNX17 AC022144.1 SAA4 TMEM255A CZIB-DT LONP2 C9orf152 Z97192.3 AC007991.3 POT1 SLC6A2 ALDH3B1 LOC124906209 MBD4 ENSG00000253822 LINC01095 ABCC9
DEPDC1B SPATC1L KAT2B ZNF35 SLC71A1 ENSG00000224318 HCN4 ELF1 PRKCZ-DT LOC100507250 PLRG1 IQCK INAFM2 BX072579.2 ANAPC10 ARSL PDIA5 ENSG00000269026 KRABD3 PFKFB3-AS1 HTR3E-AS1 FABP5P3 MIR770 EML5 AL355482.1
ENSG00000142539 GATAD2B ADCYAP1 RAP1GAP2 FDX2 RRP8 OXTR ATAD3C CHD3 FKBP14 SNX11 ENSG00000248461 CATSPERE ENSG00000233044 IGLV10-54 ENSG00000203616 KRT18P35 IP6K3 PIGP CNKSR1 ENSG00000251537 ENSG00000274322 PSTK SMAD2 LIMD2
EIF1AD PDLIM2 ENSG00000237758 H4C5 LINC01565 ADAMTS13 CLCN3 LOC105372321 SLC17A8 TSC22D2 CTRC ENSG00000213297 ENSG00000241532 PPP1R3G GPR87 ENSG00000257921 SENP6 FGF1 MIR4537 MRPL3 AGER SCAMP1 SMG1 TTC23 RASSF8
MAMSTR RPL17 DPH5-DT AC007881.3 PNPT1 LRP1-AS IL27 EDNRB FGFR1OP2 TMEM254 SORBS3 PM20D2 NUTF2 MYOF MIR662 GBX1 TIFA ASB6 VTRNA1-2 GRID2 FAM216A FOS SLC25A28 PRKAR1A AP003059.2
AC012339.1 NACA2 ENSG00000267396 CLEC17A PCDH9 RAPGEF5 QNG1 GGT1 AHI1-DT TSSC4 SGSM2 SSR1 ENSG00000260778 PTGDR2 ENSG00000251148 PTPN23 PCGF1 NKX2-5 STX8 CHAF1B AC015674.1 MCM10 NTNG2 ENSG00000259404 MOG
CCDC22 PLEKHA8P1 RPL13P12 AL137026.1 ENOX2 PRH2 TAAR4P ENSG00000257407 RPL26L1-AS1 BCAP29 ENSG00000223478 RCOR1 PRDM5 ARV1 LOC124900217 SRRM1P1 USP51 HAUS3 DNAJA3 ESCO1 ENSG00000255872 CLMN HM13 SHMT1 TINCR
IGHV7-27 BMPR1B TVP23A MIR6753 RNU1-38P MIR609 AC132217.1 CDK17 ENSG00000276386 LOC124900282 CLGN ENSG00000231988 ENSG00000250900 ADAMTS6 SBK3 LOC124908064 ENSG00000279713 ENSG00000272170 LONRF1 ENSG00000279775 SALL3 ITGB8 H1-3 DHCR24 EXTL3-AS1
ANKRD10 WDR37 AC020891.2 COPS4 ENSG00000269516 ENSG00000264148 TRIP4 SP6 ACADM SMIM17 DUSP8 AC073314.1 ENSG00000256148 FAM163A ENSG00000271573 OSGEPL1 AMZ2 MIR4422HG ENSG00000277324 KRT19P1 CITED2 PELI2 TESC JPH3 BEND6
PZP ALG1L9P RPL34-DT PSMB10 PPP1R35 CBX3P2 SNORD104 ENSG00000213120 CCDC157 ENSG00000215878 HAS2-AS1 ENSG00000233396 SUGT1P1 MAHAC PLAC1 ENSG00000224032 APIP ENSG00000259098 ENSG00000260735 SNX21 AC010536.3 NTPCR MIMS2 MIR6880 ENSG00000266364
OSCAR MSC TIPE1 ALAD AMPD2 LRFN5 CSGALNACT1-AS1 CHSY1 ZNF536 LOC105369885 AL359880.1 PTPRD AC004053.1 RPL37P9 TAOK1 PRSS41 NDUFS5 PUM2 ZSCAN5A PIK3CA-DT UMPS MCM9 BX470209.2 RNU6-880P KREMEN1
MIR4706 PCDHA5 SGK2 SLC35F5 REX1BD OGFOD2 ANKRD35 LEMD1-DT AC067960.1 SPATA3-AS1 GOSR1 ARHGAP22 ORAI2 ENSG00000267047 ENSG00000233780 UCHL1-DT LOC105371734 AC026954.3 AC245140.2 STK40 ENSG00000252139 S100A9 DST TBL2 HNRNPU
ADCY4 PRDM9 WRAP53 NUP155 AC106789.1 RAE1 AFF4 E2F8 ZIC2 AL928654.2 PARD3 ENSG00000282527 TGFB1I1 IPO8 TAPBP KDELR2 LOC642361 ENSG00000235010 MIR5087 TUBB SCAPER CSTF3 ECPAS RNA5SP60 MAP3K20
AC008878.3 LRIG3 GAL AC008808.1 MIR6807 PAIP1 ENSG00000215154 TMEM200C SFXN1 JMJD7-PLA2G4B H2BC17 PRORSD1P LGALS7B GACAT1 TMEM17 C10orf143 ALG6 AC145124.1 ETFRF1P1 UBE2Q1 PID1 PRKCQ HSD17B6 BAX R3HCC1L
SLC7A6 DRD2 TBL1XR1 WIF1 MIR877 AL161938.1 TERF1 SMKR1 YEATS4 EHD4 LINC01285 PKD1 CCL3L3 NFATC2IP MUC5B CDCP2 BCAR1 AP000317.1 ENSG00000269181 BCAN-AS2 ALOXE3 LOC100422526 CRABP2 SRC ENSG00000259917
